Organism: Homo sapiens
Source: Enrichr library Rummagene signatures
Set type: gene sets mined from supplementary tables of open-access papers
Resource: https://rummagene.com/

Labelled up (319):
ADAMTS6, CAPS2, NR2E1, IQCM, CCDC7, PLA2G7, MICA, CFAP73, CDH8, CNTNAP3C, MYO1D, MNS1, CMBL, CD83, TRMT9B, CREG1, PCDH18, ADGRV1, SLC28A1, FER1L5, IFIT2, LRRTM3, CNTNAP2, SPRY4, PRKCQ,
TMEM150C, LRAT, TAC1, IL22RA1, TMEM178B, MSRB3, CAMK1D, RFX3, CDKL2, PCDHB2, SH3RF3, DRC11, TEKTIP1, PYHIN1, SLC2A12, MYO7A, PCDHB8, TENT5B, SAMD13, RANBP2, TNFAIP2, ONECUT3, FCGRT, SP140, SOX4,
SMPDL3A, BCAS1, TBCB, RGS4, PDE5A, TLR1, PEAR1, SLC16A12, PCDH11Y, ZNF483, CNTNAP3, IRX6, ITGA1, MCMDC2, PROK2, CPE, HLA-DOA, SPAAR, CLIP3, CNTNAP5, MORN3, PCYOX1L, SPRED2, GDF15, THRB,
PRKG2, CD200, HES7, ZFHX2, RSAD2, BTC, TRIM9, DSCAM, LRRTM4, SLC41A2, MYLIP, TAFA2, TSSK6, WDR72, ARHGAP24, GAS2L3, TDRD5, CDHR3, SSBP2, TLCD1, SP140L, ROR1, MICB, SHC3, KCTD16,
ANKH, ENPP5, MYORG, CHRM5, MBOAT1, PHYH, FBLN7, PSD3, LRRC1, AGTR1, NFKBIB, CALCA, RBM47, SYTL2, POM121L2, CXCL1, ZNF99, MYO3B, POLR2I, KCP, ZNF91, BTN2A3P, BACH2, LRRC9, GPR146,
TSPAN12, OGFRL1, FZD3, MGAT4C, GPNMB, FRZB, MNDA, STX11, GLI3, ALDH1L1, LRRIQ1, RAI14, CDKN3, SPHK1, TSLIG3C, SYT11, TCF21, STEAP1B, MT-CO1, SYCP2L, GNG12, PCDH11X, ETV4, ZNF208, HGF,
RHBG, PLA2G4A, RNF182, STMN1, PCDHB11, SAXO1, CLIC4, MKX, KCND2, TRHDE, INHBA, LIN7A, ST8SIA6, ZNF107, AFF3, CPM, VEGFC, SPINK2, CHODL, TEX14, PDIK1L, CXCL3, ZCWPW1, CNKSR2, RFTN2,
NR4A2, OCLN, SIX3, TRIM38, HEYL, IFIT1, EQTN, MOB3B, KCNA3, UGT8, MYPN, GADD45G, CXCL2, BTN2A2, SRGAP1, TRIO, CARMIL1, TSPAN33, KLHL31, ZDHHC11B, B3GALT6, TENT5A, SPTBN4, CDH18, DLG2,
TBXAS1, FAM178B, PCDHB12, SNX31, NRP1, PLPPR5, CYP1B1, SNAP91, TDRD12, ALX1, ZNF385C, TMEM144, GSDMA, DAND5, RHOU, ZC3H6, RHOV, ABR, RSPO3, FAM171B, CDIN1, ZNF274, MEI1, CBARP, BTN2A1,
TMEM8B, AGMO, OR2J2, CBY2, HLA-DMB, SGCG, LYPD6, PDLIM3, PTPRG, MYO15B, MME, STEAP1, SFN, PTGER3, RDM1, EBF1, DHRS13, ARHGAP20, ENHO, IFIT1B, SPATA6L, FLRT3, PCLO, SIRT5, OSBPL7,
OR2J1, FOXA3, SYT1, ALPK1, KSR2, NCALD, BOLL, HBEGF, TENM1, PCDHB13, GALNTL6, PRKN, CYP1A1, XKR5, OPN3, YBX2, CREM, RANBP3L, SMOC2, CDNF, CPT1C, TPPP, ACOT12, TRIAP1, PTGFR,
VPS9D1, SLC66A3, NPFFR2, ZDHHC11, ZNF729, OR14J1, GAP43, SERPINB1, SGK1, PGAM2, NEK8, PLCXD2, ACAP3, BMP6, TENM3, KCNAB2, ADGRL3, MEOX2, PTPRO, DCST2, ST6GALNAC3, BMP5, ZNF418, ALDH1A3, GFAP,
TBC1D8B, CACNB2, CNTNAP3B, HFE, MEST, LTBP1, MIF4GD, OR2J3, MRAP2, EVA1C, ZNF146, KYNU, GPLD1, ACSS3, TRPC6, ZNF880, PAM, ATF3, B3GAT2

Gene set: PMC10087102-LSA-2023-02054 TableS3.xlsx-Overlap Protein Coding UP genes-Gene Name 1
Study: PMC10087102
